Organism: Macaca mulatta
Source: Gene Ontology annotations
Aspect: biological process
Evidence codes: IBA biological aspect of ancestor; IEA electronic annotation

Genes annotated directly (3):
- GBX1 (gastrulation brain homeobox 1): involved in, IBA
- GBX2 (gastrulation brain homeobox 2): involved in, IBA
- RTN4 (reticulon 4): involved in, IEA

Further genes annotated to more specific terms (189):
ANKRD27, ANXA2, APPL2, ARHGEF2, ASCL1, ASCL2, ATOH1, B2M, BDNF, BHLHE40, BHLHE41, BIN1, BMPR2, CAPRIN1, CAPRIN2, CBLN1, CCL11, CDH2, CDK18, CHODL, CLSTN1, CLSTN2, CLSTN3, CNTFR, CST7,
CTNNB1, CUL7, CUX2, CX3CR1, DAAM2, DBN1, DCT, DIP2B, DISC1, DLG4, DLG5, DPYSL5, DSCAM, EFNB3, EGR2, EPHA7, EPHB1, EPHB2, EPHB3, F2, FBXW8, FEZF1, FEZF2, FMR1, FXR1,
FXR2, FZD3, GDPD2, GHRL, GOLGA4, GORASP1, GPER1, GPRASP3, GRID2, HELT, HES1, HES2, HES3, HES5, HES6, HES7, HEY1, HEY2, HEYL, HLTF, HMGB2, HOOK3, IFNG, IGDCC4, IGF1,
IL1B, IL1RAP, IL6, ISLR, ISLR2, ITGAD, JUP, KDM1A, KHDC3L, KIF14, LDLR, LGI4, LHX2, LRP2, LRP4, LRRC4B, LRRC4C, MAP2, MAP3K13, MAP6, MDK, MEGF8, METRN, MME, MT3,
NCMAP, NEURL1, NF2, NKX6-2, NOG, NOS1, NOTCH1, NR1D1, NUMB, NUMBL, OBSL1, OPRM1, PAFAH1B1, PCM1, PLAG1, PLXNB1, PLXNB2, PLXNC1, PLXND1, POU4F2, PRKCH, PRKCI, PRTG, PRUNE1, PTN,
PTPN13, PTPRS, QKI, RAB21, RAPGEF2, RASSF10, RELN, RNF10, ROBO1, ROBO2, ROBO3, RTN4R, SEMA3G, SEMA4A, SEMA4D, SEMA7A, SERPINE2, SERPINF1, SHANK3, SHOX2, SIRT2, SLIT2, SLITRK2, SLITRK3, SLITRK4,
SLITRK5, SLITRK6, SMARCD3, SORL1, SOX10, SOX11, SOX8, SPEN, SRPX2, SS18L1, SYNDIG1, TENM4, TGFB1, TGM2, THY1, TLR9, TMEM98, TNF, TNFRSF1B, TNFRSF21, TPPP, TREM2, TRIM32, TRPV2, ULK1,
ULK2, VEGFA, VIM, VSTM5, WNT2, WNT3, WNT3A, WNT5A, WNT7A, YTHDF2, ZFYVE27, ZNF335, ZNF365, ZPR1

GO term: regulation of nervous system development
Any process that modulates the frequency, rate or extent of nervous system development, the origin and formation of nervous tissue.
Identifier: GO:0051960
Parent terms: is a regulation of multicellular organismal development
Regulates: regulates nervous system development
Child terms with annotated genes: regulation of myelination (18); regulation of neurogenesis (152); negative regulation of nervous system development (47); positive regulation of nervous system development (113)
